# myotonic disease

Organism: Homo sapiens
Source: DISEASES (Jensen lab), knowledge channel; confidence from 1 to 5

A muscular dystrophy that is characterized by progressive muscle wasting and weakness.

Genes annotated directly (2):
- DMPK (DM1 protein kinase): confidence 5, MedlinePlus
- CNBP (CCHC-type zinc finger nucleic acid binding protein): confidence 5, MedlinePlus

Further genes annotated to more specific terms (2):
CLCN1, SCN4A

Identifier: DOID:450
Synonyms: myotonic disorder; myotonic disorders; myotonic myopathies; myotonic myopathy
Parent terms: is a muscular disease; is a muscular dystrophy
Child terms with annotated genes: paramyotonia congenita of Von Eulenburg (1); myotonic dystrophy type 1 (2); myotonia congenita (1)
